Organism: Mus musculus
Source: Mouse Genome Informatics, Mammalian Phenotype annotations of single-gene genotypes

Genes whose perturbation gives this phenotype (2):
- Tnfrsf11b (tumor necrosis factor receptor superfamily, member 11b (osteoprotegerin)): Tnfrsf11b<tm1Khs>/Tnfrsf11b<tm1Khs> PMID:16564235
- Gdf6 (growth differentiation factor 6): Gdf6<tm1Kng>/Gdf6<tm1Kng> PMID:12606286

Phenotype: abnormal stapes annular ligament morphology
any structural anomaly of the ring of fibrous tissue that connects the base of the stapes to the oval window (aka fenestra vestibuli) of the inner ear
Identifier: MP:0030400
Synonyms: abnormal annular stapedial ligament morphology; abnormal ligamentum annulare stapedis morphology; abnormal stapedial annular ligament morphology
Parent terms: is a abnormal stapes morphology; is a abnormal ligament morphology
Child terms with annotated genes: absent stapes annular ligament (1)
